# severe combined immunodeficiency with sensitivity to ionizing radiation

Organism: Mus musculus
Source: Rat Genome Database disease ontology annotations
Evidence codes: IAGP association of genotype and phenotype; ISO sequence orthology

A severe combined immunodeficiency characterized by being T cell-negative, B cell-negative and natural killer cell-positive with sensitivity to ionizing radiation and that has material basis in mutation in the DCLRE1C gene on chromosome 10p13.

Genes annotated directly (3):
- Arid1b (AT-rich interaction domain 1B): ISO from ClinVar PMID:25533962
- Lig4 (ligase IV, DNA, ATP-dependent): ISO from ClinVar PMID:24033266
- Dclre1c (DNA cross-link repair 1C): IAGP from MouseDO; ISO from CTD; ISO from OMIM; 1 more

Identifier: DOID:0090012
Synonyms: artemis deficiency; Athabaskan severe combined immunodeficiency; RS-SCID; SCIDA; SCID, Athabascan type; SCID, Athabaskan type
Parent terms: is a autosomal recessive disease; is a severe combined immunodeficiency
